intestinal integrity increased
Caenorhabditis elegans, WormBase phenotype annotations

Animals exhibit an increase in the integrity of the intestine, compared to controls.

Identifier: WBPhenotype:0002488
Parent terms: is a intestinal integrity variant

Genes whose perturbation gives this phenotype (1):
- eat-2 (Neuronal acetylcholine receptor subunit eat-2): (allele) WBPaper00049837
